# RAP211 binding targets (part 1 of 2)

Organism: Arabidopsis thaliana
Source: Plant Cistrome DAP-seq (O'Malley et al. 2016)
Assay: DAP-seq on PCR-amplified, unmethylated leaf genomic DNA
Peaks: 13638
Target rule: peak summit from 1,000 bp upstream to 200 bp downstream of the gene start

Genes with a peak near their start (4377):
AT2G27660, SMT3, UPF3, ORS1, AT1G79090, AT1G45165, ATG12A, AT4G27980, AT5G53110, SNRK2.5, AT1G01830, AT4G22160, TUA1, AT5G46850, SNRK2.4, BUB3.2, AT2G36150, PAP15, GAD2, Tic20-I, RABA4B, AT1G74330, PMT6, SPP, RECA2,
AT3G29633, MYB120, FBP7, AT3G54240, AT3G27340, AT2G39640, AT4G16270, AT5G39230, AT4G17612, AT1G50910, At17.1, AT4G29690, AT4G05040, EXPA13, BLOS2, AT1G10820, AT1G30260, MEE40, AT4G20390, AT1G05770, AT2G04860, EMB2766, AT1G30870, AT4G36440, AT2G43390,
AT3G51180, PSBTN, AT2G38480, MRPL11, AT5G24490, AT5G48530, TOM22-I, AT4G25160, AT3G55170, HRD, AT5G10910, AT5G50840, AT5G52930, AT2G36295, AT4G07950, UBP5, RS27A, XDH1, AT2G01422, VDAC2, AT1G54300, AT5G12440, RPL18, AT1G44010, AT1G44125,
AT1G11970, AT1G80780, AT4G08730, AT5G27730, AT2G43720, AT1G06645, AT3G22660, AT5G43680, AT2G31090, NP3, RALFL31, AT5G22870, CYP78A8, NAC006, AT1G01471, AT1G32290, AT2G26370, AT5G58330, AT3G23940, ZTL, AT3G11930, AT5G22170, XYL4, KAT3, AT3G17030,
IRX3, AT2G41810, LINC3, BHLH92, IMPA-1, IMPL1, AT1G16570, AT3G52765, SDH1-2, CDT1A, PGN, AT1G20530, NRT2.6, AT5G28810, AT2G45520, AT1G58235, TAFII21, AT4G17910, AT3G15251, AT2G36600, AT1G14890, GDI, AT2G35605, ATSBT5.2, AT5G37490,
AT1G20570, AT4G39363, AT3G02220, AT1G73110, AT3G57620, AT2G42750, AT5G60615, AT5G44500, ERF11, AT3G61389, UBC20, AT3G10950, AT5G19680, MYB90, HDA08, AT1G03150, AT4G00980, AT3G09060, AT3G56580, AT5G20550, AT4G15150, LBD4, ACS12, AT1G51370, LON1,
AT1G53370, AT1G07480, AT4G35263, AT1G48210, AT1G33709, PFK5, NUDX14, AT2G23348, AT5G44320, AT2G19940, AT5G64320, AT1G29680, UGT71C4, NRT1.1, CPB, AT4G28200, RABH1c, AT1G19190, AT1G14518, AT2G36140, TMT1, AT3G49551, AT3G36659, AT4G33625, AT1G28695,
AT1G12160, AT2G02061, AT4G03566, AT5G62420, LARP6a, AT5G20180, AT4G29260, AT1G49150, AT1G28410, IAA8, AT1G02540, ARC3, AT1G76970, AT3G24580, ALDH22A1, AT3G13180, AT5G11490, MTACP-1, AT4G08895, AT1G72950, CAB1, HSP23.6-MITO, TOC75-III, RLP45, AT1G74400,
AT3G24360, AT1G18430, AT5G66810, AT2G47390, LSH7, AT1G02575, XT1, AT3G62200, AT1G08210, ATRAD17, PDE312, AT1G36745, ARFA1B, HCF107, PEP, ASA2, AT5G05240, AT2G41830, TAF4B, PRP39, AT5G22150, AT2G35040, SHD, AT2G41130, AT1G77660,
AT3G53770, NFD6, MS5, AT1G71530, AT2G38690, AT5G44960, AT3G45420, PAC, CYP71B36, AT4G30820, AT3G29040, LCBK2, AT2G19340, AT4G27050, AT5G02570, AT5G02950, AT2G38820, AT3G01340, AT2G06500, AT2G19010, P4H2, MUR3, AT5G17070, AT3G57060, Plsp2A,
CYP716A1, AT1G52370, AT1G20691, AT4G38840, AT4G38545, BAM4, AT3G05550, AT1G31660, AT4G34090, AT2G32090, AT1G48360, AT2G44198, AT1G15330, AT3G50570, AT4G32605, SLY1, AT5G40405, MIR828, AKR4C11, AT3G15480, AT3G09470, AT5G25970, AT5G55220, AT5G63290, VFB1,
AT2G18270, AT1G70360, EDA30, AT5G35450, AT5G04885, AT4G28775, AT4G22720, FZR2, AT2G19910, AT3G05000, HIT3, AT1G15885, ENA, AT5G62200, POLA3, SPHK1, AT3G48120, ftsh7, AT2G38330, NAP7, UGT88A1, AT5G43150, FBS1, AT1G63810, AT1G05270,
PP2-A1, AT5G48760, MIR319a, AT1G55170, AT4G25386, XIC, ASL1, ETFQO, PP7, PLC1, AT1G14670, AT1G55265, AT4G26600, AT1G18415, hemf2, PRP40C, AT1G19990, AT1G02550, SIB1, AT3G13662, AT5G06120, AT2G37820, WDR5b, AT5G14230, AT3G27180,
BSK3, AT5G42110, ASL9, AT3G44790, AT4G40000, PSP, AT1G20100, XTH7, SWC2, VDAC4, AT5G06330, AT3G10060, AT5G10700, CP12-2, SGA2, BUG22, AT5G67170, AT5G39570, CSLG2, AT4G29550, AT5G45790, AT5G14790, MAB1, GSTL3, AT5G15853,
APG10, AT3G57000, AT5G51300, AT4G18465, AT5G24480, AT1G18460, AT5G28730, AT5G24130, AT3G25060, AT4G28010, AT5G35930, MBD12, AT4G05030, ABCB12, AT3G10860, AT5G43670, TPS9, AT2G25800, AT3G02370, AT1G28040, TET13, Mfl1, SQD1, PKP-ALPHA, AT1G49390,
AVA-P2, AT5G45472, AT4G22240, AT3G07120, AT2G47720, cpHsc70-1, AT2G05430, MYB17, AT1G20520, BIL4, AT5G10070, AT5G08535, AT5G08500, AUF2, AT5G42960, AT4G26550, AT3G01360, STRS1, UPP, RLK902, AT2G44060, AT5G47360, ALIS5, AT5G20870, WRKY11,
AT5G35753, AT3G61240, MUB5, AT2G04940, AT5G04600, AT5G14680, AT2G45530, AT3G04890, ADSS, AT5G43245, TBL11, NAC045, AT5G12100, ACA4, AT1G32220, AT5G48335, AT5G60700, AT5G16800, AT3G01850, AT1G77610, EDA1, AT3G04525, AT1G61990, NAC077, AT5G14160,
AT3G56210, AT2G25210, AT5G67090, AT3G25430, DHNAT2, ROPGEF1, AT3G47580, AT2G16490, AT4G08867, HDA6, AT1G23280, ATL43, AT2G42780, NIA2, AT2G34360, AT2G29679, ATNTT2, AT3G10770, AT1G29290, BAS, HCF153, AT5G66650, AT4G12360, AT3G49645, TOC1,
AT5G22120, ESE1, FHIT, AT4G36010, RR14, DRNL, BPC7, AT5G37050, SKIP5, AT2G25460, AT3G24570, AT1G63580, AT1G74150, EMB3103, NET4A, REV3, AT1G55546, AT2G03850, AT5G14450, AT2G39670, ATK1, AT5G62370, AT5G14860, AT5G25590, AT5G15880,
MAF5, AT1G32172, SSP, CLE2, AT5G06490, AMT1;4, APS1, GAPA, AT5G42405, EMB1030, BIN4, PDC3, AT4G39160, AT2G01913, AT2G07213, AT3G45950, GLK2, AT3G52900, HSD5, AT5G19900, emb2004, GT18, AT1G15175, AT5G01225, AT3G10915,
AT1G70590, AT4G32140, PPAN, AT1G50510, AT1G67120, BPM1, AT1G49740, TTG1, FZF, ACD6, XBAT33, AT1G61920, MIR163, NTMC2T5.2, AT5G62950, AT3G62970, AT2G19180, AT1G01940, AT1G15320, AT5G02360, AT3G13432, AT5G11330, AT1G02190, DIN11, HDG12,
AT1G17860, AT1G21160, VIP3, AT4G25090, AT2G38304, UBP17, RFNR2, EXO70D3, AT3G06160, APR2, AT3G07660, AT1G21395, HT1, AT4G38480, EMB2754, AT1G11100, AT5G25800, GSTU13, AT5G22810, AGP5, PHB2, PRORP2, AT1G78790, TRM5, LST8-1,
AT5G01542, AT5G63000, AT4G19400, AT1G32950, AT5G66980, XPO1A, NUDT16, SCL13, AT4G26005, AT5G59650, AT3G47830, EMB2765, AT5G01850, AT4G23030, AT3G61715, CDC45, CBL5, AT4G28380, AT3G58196, AKN2, AT5G27510, AT3G46020, AT1G03670, TIL1, NMNAT,
GOA, NAC070, AT5G02340, AT1G44080, AT1G67600, AT1G54310, SCPL49, SHB, AT2G15580, AT5G14150, AT2G45406, EMB2777, LCV3, KUP10, FRS8, AT2G40110, AT1G53770, AT3G50880, AT3G27809, AT1G28140, AT1G06020, AT4G03100, ILL5, RIP1, TH1,
AT3G49640, AT1G62820, AT4G37895, ARO3, AT5G19485, AT5G39090, AT1G73050, AT1G44085, TPR1, AT5G03430, AT4G38820, AT5G19670, SK13, AT5G61240, AT3G15970, CW7, AT1G01970, AT5G65040, AT5G20430, BGAL9, AT1G74390, ASE1, AT5G25280, AT5G17630, AT1G24265,
AT4G35540, AT3G62050, AT1G06010, AT5G48980, DEG9, UKL4, AGD7, SULTR4;2, AT1G36320, HPY2, AT3G01142, AT5G59170, APTX, AT3G02930, ATSYTF, AT3G24240, CRS1, AT3G18150, AT3G46086, ATZW10, AT5G42090, AT3G63390, AT2G16460, AT3G20460, ROPGEF3,
C4H, AT4G19970, AT1G37000, AT5G26770, RPL, AT5G20050, AT4G21105, SCL8, TRM34, AT1G06610, SYTD, ZEU1, AT1G61760, AT2G17695, AT1G31960, AT1G53250, AT4G27290, AT1G72270, AT5G51960, AT5G05250, ERF9, AT2G48030, AT2G32885, AT5G51510, HAT14,
GAMMA-H2AX, AT5G06043, AT1G68580, AT1G16489, AGL23, AT5G09672, RSR4, AT1G70720, NDL1, AT3G52730, AT1G33860, AT3G58450, CFM2, AT5G47090, AT1G06475, AT3G30222, IDH-IV, AT2G16365, AT5G40645, MKS1, AT4G20690, ENODL18, AT4G10740, AT3G13880, AT4G20310,
AT2G18410, CB5-D, AT2G32000, GOS11, AT2G43460, AT3G01270, AT3G07030, AT1G02813, AT5G54910, LOX3, AT3G21805, AT5G10710, GPP1, AT4G17610, TLP2, UXS4, AT5G38520, AT4G07408, AT5G15400, FMO GS-OX2, BIOF, PMEI2, AT1G65230, AT4G16930, MIZ1,
AT3G09720, RGP2, AT4G34450, AT3G15780, AT1G05870, AT4G18860, AT5G65005, AT5G46730, TRFL3, AT2G03822, POR, AT3G27330, AGT2, RSH3, AT2G22340, PUX3, VPS35C, PTAC14, AT3G26460, AT5G63040, AT1G11110, RABH1d, AT1G12064, HSD6, LSP1,
AT3G61420, XXT5, AT1G66890, AT4G17350, VHA-E3, AT3G45040, AT5G58490, DRT102, AT5G64680, AT3G06040, AT1G22890, GLIP2, AT1G78910, AT3G09980, SRO4, AT2G22280, AT4G02370, AT5G55840, AT5G66740, AT1G09812, AT3G58280, AT1G05080, BRM, ECIP1, TRFL9,
AT1G24095, AT5G60260, AT2G19385, HVA22H, ICK5, AT5G21110, AT5G20290, TOM1, ERO1, RGP1, AT4G38410, AT3G51560, AT1G80150, emb2170, AT5G10080, AT4G08593, AT5G63230, AT3G56750, AT1G07728, NAC064, AT1G78480, AT5G63900, AT2G20480, AT5G19960, 3xHMG-box2,
AT5G65687, DL1D, AT5G39560, SEOa, AT1G55390, AT3G59080, ATMND1, AOX1A, AT2G17000, AT3G53560, AT1G55880, AT3G26540, AT1G71000, AT3G30220, AK-HSDH I, AT1G43005, ATRER1C1, AT1G26270, AT5G61610, AT3G60960, AT2G01970, PAD1, AT5G44540, AT1G56090, CYP96A11,
MAP70-2, AT1G22600, AT4G00040, AT5G44330, CEN2, MBF1C, AT1G09995, AT1G19025, AT2G15670, ROPGEF4, AGL26, AT3G01705, AT5G04690, GLP8, AT1G79060, AT2G07760, FD, EMB1789, AT4G00880, AT4G24730, LEJ2, AT4G12825, AT2G19650, AT3G07620, AT2G44581,
FAAH, MIR844, AT3G12040, NDT2, AT5G12310, AT1G63280, AT1G25400, EDA10, CXIP1, WRKY47, OTLD1, AT5G56940, AT1G06050, AT3G14395, ALKBH2, TRM25, AT3G11640, AT2G45590, AT5G67610, AT1G80960, AT1G01453, AT5G61340, AT5G38980, AT5G56670, AT3G42660,
CYCP3;2, AT3G01300, AT3G01630, AT5G01732, AT5G63380, AT1G25520, AT3G07025, ADF2, AT1G50920, AT1G66820, WIP3, EMF2, AT1G49140, AT3G26580, HAT3.1, LHCB2.2, AT5G51150, AT2G18400, SWP, AT5G41675, ERD7, AT2G40920, AT1G02965, NF-YB11, AT3G11800,
AT3G56590, AT1G49360, U6-26, AT1G55625, SAHH2, AT4G03630, AT1G05740, AT3G56540, AT3G52670, BZIP61, AT4G16100, AT5G55893, AT2G17710, AT2G01720, TED7, AT5G64650, PSBQA, E1 ALPHA, CPK34, AT1G13610, TIM23-1, NHX5, MC2, AT3G05280, AT1G71850,
UGT76E11, AT1G77122, AT1G71740, AT3G15440, AT3G47341, AT1G56612, AT1G13350, AT1G12390, MCM9, AT1G02620, AT5G10920, AT5G02640, NAC067, RPT2a, RPT4A, AT1G73885, AT2G41120, AT2G24580, AT1G25472, GGR, AT3G62240, AT5G28560, AT5G23950, ABCG8, Pol{lambda},
AT5G28642, FPS2, AT1G15420, AT2G18770, SAL1, ADR1-L2, AT1G76878, RFC2, AT3G20680, AT3G10680, AT3G48510, QSOX2, AT2G20790, AT2G36145, AT1G02330, AT3G59890, AT2G46320, AT4G26055, AT3G51930, ACR5, OGG1, AFH14, LPAT4, AT2G01060, PRA1.F1,
AT3G16940, AT5G16700, AT1G61080, AT5G51490, MIR771, PIN1, AT5G18420, AT2G33840, AT4G37290, POR C, AT1G54070, AT1G18680, AT4G35500, AT5G53050, GH3.1, AT1G20380, AT5G01130, AT1G05780, AT1G34010, XTH6, YUC7, MIR156h, AT3G13650, AT1G77260, AT3G44785,
PHB4, AT4G36945, ATLIG4, AT2G44420, AT2G40765, AT5G20885, AT1G74790, AT5G28740, PREP2, AT3G62000, AT2G02900, AT5G14330, CYP86C4, CYP718, AT3G04600, AT1G08360, AT1G02110, AT3G27416, UGT71C3, PRK4, VPS20.1, AT4G23590, DCF, IREG1, AT5G55460,
AT2G23985, LTP, AT4G30750, AT4G18920, AT5G02815, TET14, AT5G12460, CCC1, AT3G19508, AT3G46540, AT3G25880, DGR1, AT1G01660, AT2G37660, CYP82G1, PPR2, CLPP6, AT1G45160, KOB1, AT5G27470, NTRA, MYB5, AT4G34540, CCB3, LAS1,
GSA2, SRD2, AT5G48270, AT5G56920, AT3G13700, AT3G59052, AT1G25360, GPAT9, AT4G16748, AT5G20220, AT3G63220, AT4G13500, TBL12, AT3G57280, AT5G23850, AT2G27340, AT4G29548, AT1G10385, AT1G76590, AT1G02370, AT2G04865, DDB2, SEC5B, AT2G32880, AT1G16040,
AT5G11580, AT1G69050, AT3G50650, AT2G43210, AT3G13686, AT1G11540, FAS2, AT4G04360, VIT1, AT5G16300, MEE48, AT5G51730, AT5G66860, GlcNAc1pUT1, AT4G28020, AT4G22350, OCP3, ARI2, AT5G27370, AT1G45243, AOC1, GulLO4, AT1G25375, AT2G15630, MYB42,
AT5G05570, PRA1.E, MYC3, AT5G45200, OTC, AT5G56452, AT1G78880, AKINBETA1, AT3G26490, AT5G60170, COAD, ASIL2, AT5G01215, NAC010, emb1796, OZF2, CPK20, SGR9, AT2G25605, AT3G49630, RPS2, AT4G00560, ATPXG2, AT1G74770, AT3G21130,
AT2G32820, AT2G47830, AT4G09530, ELF6, AT2G13840, AT1G17930, AT5G40855, NUDX23, AT1G28090, HTA8, AT1G80720, BGAL14, BDG1, AT2G44630, AT2G46200, AT2G42230, GAF1, CYTC6A, UBP27, AT5G03660, AT3G52260, NAC060, AT5G30495, AT4G14315, AT5G13610,
AT4G36660, AT1G18530, EARLI1, AT4G22830, AT1G80831, IQD22, CDC48B, AT2G22820, AT2G47780, EYE, AT5G18920, PER64, AT1G06330, CYP71B13, AT4G15820, LHCB4.2, PK3, IMD2, AT4G26460, AT5G59500, AT2G47210, CBL3, FADA, AT4G01410, MBD7,
AT4G25410, AT1G16445, RAD23A, AT1G23850, SBT3.5, AT3G32896, ABO5, AT5G35603, TAF6B, SC35, PLIM2c, AT5G05450, AT4G24130, CXIP4, CYP705A32, CLPX, AT4G39925, AT4G39952, AT1G80750, AT1G13810, CP1, AT2G42720, OPT5, AT4G07825, AT3G27906,
PYRB, QC, AT1G31410, TIR1, SPR1, AT1G22470, UBQ4, AT1G64620, AT2G15420, AT5G15500, AT4G29490, AT1G21070, LFR, AT5G01070, AT1G57860, AT5G64850, AT5G54040, SRS2, SMT2, AT3G61360, AT3G25080, AT1G21660, AT4G37210, HA5, AT4G20770,
AT5G41950, AT4G24175, AT4G26385, MED22B, AT1G25530, AT4G15030, AT3G18680, GMD1, AT3G07565, AT2G21235, SCL30, AT1G15240, AT1G27200, AT4G22530, AT-P4H-1, ZR3, AT5G55505, AT3G09430, XYP2, AT5G44450, AT3G04590, AT5G13430, AT5G01120, AT2G43700, NF-YC1,
AT3G27420, AT3G04210, LBD27, AT3G58193, CYCA1;1, AT4G35810, SUMO3, ELF4-L4, DHAR3, AT5G24450, AT1G13160, AT1G79300, AT3G03890, EMB1270, VSR1, AT1G03710, GRF9, AT5G13200, AT1G29640, NOP10, BRXL1, AT2G03260, AT1G77940, AT5G48710, AT3G53640,
SEC1A, AT3G14780, AT1G32470, PP2-A7, RSH1, AT2G21385, RHC1A, AT5G21378, PP2-B1, AT1G01810, AT3G16270, AT1G11930, PGM, AT2G04235, AGL82, DRH1, ETG1, AT3G53650, AT3G01520, DPE1, HXK3, AT4G13955, AT2G35945, AT3G56920, CAND1,
ALL1, UCC3, AT4G16150, AT3G63510, SECE1, AT2G24550, Phox4, AT3G62245, RABA5d, AT3G19990, VFB3, MSH3, AT5G04790, FLA12, AT5G59080, BSK1, AAK6, AT4G32265, AT4G29480, AT2G01755, AT4G10780, AT3G17350, TSC10A, GER2, AT4G31830,
AT2G24780, MOS11, UNE17, NUDT7, LCD1, AT1G33415, AT3G11160, CYP705A9, AT1G65950, AT1G22860, AT3G61111, ABCI17, AT1G31835, AT5G02590, AT2G03130, AT5G59840, AT5G37480, AT2G20950, AT1G04670, U49.1, LTPG1, AT3G52860, AT2G17080, CRSH, AT5G38240,
AT1G28600, MTO1, AT4G29415, AT2G01610, AT5G38840, AT3G21781, AT5G03810, AT5G56050, DPB2, AT3G29970, AT1G01910, AT4G37432, AT5G50410, AT1G13910, La2, AT5G54000, TAF13, AT3G19890, STV1, AT5G39770, MPK2, AT1G54640, CYN, PTAC6, AT2G30220,
AUF1, AT4G28990, PFC1, CLPC1, AT1G77405, AT4G31520, AT1G07460, AT2G24615, AT1G46696, DAN1, AT5G65180, CB5-E, AT1G27350, AT3G25660, AT5G08139, AT1G10530, CRR6, PDF1.5, PIPK10, CBSX4, ATI2, AT4G16500, AT5G65660, AT2G47570, BGLU27,
AT5G42785, AT2G15930, AT4G08691, TRX1, RHM3, XTH5, AT5G06180, AT5G14990, TBP1, MIR158b, AT5G19070, AT3G03360, AT2G20670, AT3G50900, AT5G52950, SAUR21, AT1G04140, GSTF8, AT1G06030, AT2G11651, AUR3, AT5G48740, TLP8, AT2G33175, AT3G23770,
AT1G11960, CHX16, AT2G03660, TRANS11, AT4G17620, AT5G25420, AT3G02710, IPT3, TMN1, AT3G57010, AT3G06690, AT2G20360, AT1G01500, AT2G22120, FACE2, KOM, RBOHA, AT1G30910, PAP85, AT3G29644, CIPK18, AT5G05520, AT1G31840, AT4G23500, AT4G09690,
ALDH10A9, AT3G56200, FTRA1, AT4G02040, AT3G04721, PSAH2, MSD1, AT5G67488, AT1G15140, CNGC9, EMB1923, AT5G49840, AT3G49830, AT3G62580, EIF3E, PP2CA, AT3G14190, AT3G19615, AT5G40530, CCR1, AT3G55070, AT5G20190, AT5G27980, AT2G26511, ARR6,
AT3G62120, AT5G64460, AT3G26730, IPK2BETA, AT5G16410, AT5G55680, IQD27, EIF4B1, AT2G37320, AT3G28040, MYB3R-4, AT1G72070, AT2G38240, AT1G08760, EXO70G1, AT5G15070, AT3G32920, AT3G06142, AT4G32080, ATKRS-1, EDR1, AT4G06639, BGAL16, AT5G48730, AT4G39150,
AT1G31485, NAC102, AT3G49080, SDHAF2, ATSYP24, AT3G58110, AMSH3, AT2G27330, ATERDJ3A, STY8, AT1G12150, ABCC7, CNGC5, AT3G51270, NAC027, FIP1, AT3G45540, AT5G18180, AT1G35610, AT3G05250, AT1G60990, AT4G19440, AT2G43540, NPC1, AT1G26470,
AT1G09470, AT4G31530, SIP3, GC4, AT5G08780, AT1G24350, AT2G30320, AT5G02710, AT3G43890, ASY3, AT1G19980, AT3G52170, MBD4, AT5G07960, AT1G61900, VAMP721, PSB27, AT5G25330, eIF6A, AT3G21215, AT5G44570, AT1G58090, AT4G31875, AT5G02050, AT2G26840,
AT4G23580, BAT5, VPS20.2, AT4G08210, AT2G45990, RHD4, ERD10, AT1G78400, AT5G12320, AT3G57062, AT2G44200, AT2G16760, AT2G04910, AT5G47290, AT5G47350, AKRP, AT1G55820, AT2G37120, AT5G01460, AT1G55340, RPL27AB, AT3G58240, MIR777, AT3G53370, UPL1,
AT3G56500, SIGC, AT1G27420, HAP6, AT5G25340, AT1G72855, AT5G42220, PERK11, MYB36, AT2G37310, AT1G60380, AT2G37520, AT5G01910, AT2G44770, AT5G38360, AT4G40045, AT2G43030, NOL, AT1G33010, AT2G21195, AT1G08220, LCR60, AT5G01780, AT5G59060, AT3G63480,
GLY2, BNS, AT1G52390, AT5G63195, AT1G77270, AT5G54920, LHCA1, AT1G69070, AT3G48298, AT3G12940, AT1G63300, AT1G66245, AT2G43690, AT4G33480, AT5G64380, PSBO2, AT2G15710, FRA3, AT1G20920, AT3G09500, AT5G20790, AT1G06000, AT4G23520, AT2G27290, AT4G10925,
AT5G20110, AT2G45460, EMB1241, AT5G15240, AT1G35340, AT1G02160, AT5G13350, MSRB3, VAP27-2, AT4G07932, AT2G22201, AT1G14040, AT1G32420, RP1, AT4G07990, AT2G01020, AT1G09195, AT1G64618, AT3G58340, AT1G66650, AT3G55140, AT5G45469, AT1G51580, AT4G21902, AT1G50080,
AGP3, NRPE7, AT3G06090, AT1G44740, GMII, AT1G03910, LCV2, AT3G01940, AT1G26208, AT3G08030, WRKY28, AT2G17442, ATL63, WUS, AT1G79120, AT5G28040, ABO6, AT5G19890, AT4G39366, AT5G08010, BSK10, AT2G47960, AT3G07910, AT5G55508, AT3G12320,
AGP22, CP12-1, ZIP11, AT2G41231, PLDGAMMA1, CUL1, AT1G18560, AT1G76740, AT3G25270, AT3G44050, AT5G11280, RHA2A, AT4G36210, AT1G80530, FUS9, SQP2, FTM1, AT3G02065, AT3G54363, AT3G55490, AT4G23885, SR34b, OVA9, AT3G45965, CSLB01,
AT4G30050, AT5G04090, AT1G34315, AAE7, AT1G70581, AT2G18750, AT4G37700, AT1G10180, ATX2, CIB1, AT1G33230, ROPGEF9, AT2G37200, ATGRIP, RAB6A, MYB11, AT4G15640, SERAT1;1, ATE1, AT4G27875, AT1G19900, AT4G24760, AT3G07440, AT2G10450, ACA11,
MEE49, AT3G06780, MSH6, DAYSLEEPER, AT1G24256, AT2G31140, AT4G25435, ADT6, AT5G19950, NSL1, TUB1, AT3G55180, AT1G14780, WRKY7, HKL3, AT1G23750, AT2G40935, AT3G08740, AT5G60030, GGH1, AT5G08770, GlcNAc1pUT2, AT5G21105, AT3G10526, AT3G06545,
AT3G02820, AT4G14100, MIR447a, AT1G66250, AT3G08910, AT4G14320, AT3G12900, NRPB9B, GLT1, AT1G53540, AT2G39000, AT1G33290, AT1G78450, AT3G30430, AT1G47980, AT4G12710, PRF1, RS31a, AT4G35905, AT2G01100, AT3G61790, AT2G09795, AT3G54210, emb1220, CYP709B2,
AT4G26010, AT5G22700, AT5G53440, SOS2, SYNC3, LSF2, FRS5, PDE334, SAR3, AT4G19220, FEI1, AT2G07240, AT2G03320, TPI, AT2G42560, AT4G38550, NF-YC7, AT4G14720, AT3G53668, AT2G34700, AT5G41680, AT5G25210, AL4, CAM8, AT3G14460,
AT4G08580, AT2G11623, AT2G27505, CDKB1;2, EMB2786, CPSF73-II, AT5G58750, RHA3A, AT1G07500, AT5G06420, AT2G19630, HSP93-III, AT2G39270, AT5G55060, IPK2a, AT3G44006, AT5G20610, AT1G01640, AT3G15040, AT4G10290, MSL4, AT3G51570, AT3G32905, AT1G13640, AT5G02180,
AT5G56365, AT1G21975, SUVH2, MLO15, AT3G46585, AT5G02650, AT1G01920, LAP1, AT4G25433, GGPS6, AT4G10070, AT5G11600, AT4G36520, AT3G48880, GH9C2, SYP43, EMB269, AT4G29570, AT4G30330, EMB2758, AT5G56910, AT2G39530, AT2G24530, AT5G07570, AT5G45760,
CYP76G1, EIF2, AT1G66870, AT5G59970, PAB2, AT5G66052, GIP2, AT1G80320, AT2G32630, AT2G15318, AT3G08636, AT1G04680, AT5G02990, AT2G43890, EMB3011, AT1G74460, AT3G60972, SEC3B, GSL1, RAD51C, DRT100, AT2G43871, AtPOT1a, CPN20, AT1G05070,
NIC2, AT5G01170, CPFTSY, CP12-3, AT1G78882, AT3G11780, AT3G59830, AT2G05803, AT2G41600, AT2G39540, AT3G60300, ATU2AF35A, AT3G29740, AT4G14920, AT3G02700, mSFC1, POLD4, AT1G53635, AT4G29000, AT5G11570, AT3G43250, AT3G28330, BAM7, AT1G34150, AT3G14730,
SOS5, ACLA-3, MTK, AT3G14480, AT4G19720, AT4G24300, HVA22E, AT1G53366, AT1G19140, AT5G15870, ISPF, COBL11, ZAT11, AT4G39986, AT3G16990, PSAE-2, CAMS1, ECH2, RS2Z32, AT3G01870, SAC3B, AT3G08840, AT3G63230, TOP3A, AT3G57157,
AT1G73560, AT1G16830, AT2G16360, AT1G74640, FTSZ2-2, FAR5, AT4G08455, AT5G67290, CASP2, AT2G21190, AT5G13225, CAT5, WEE1, AT3G17152, FUC1, AT1G11050, AT59, AT3G62890, EMB2771, AT4G29790, AT1G73320, AT1G53785, AT2G16980, AT3G45285, AT1G23640,
AT3G48440, PUR4, AT1G10095, PEX7, AT3G56010, AT5G20045, AT4G24805, AT2G38100, RAB7B, AT5G23520, AT5G66420, AGL103, AT3G09440, AT2G31100, PSAH-1, AT2G36200, CXE5, SQE6, RTFL1, AT5G50780, AT1G45170, AT3G11960, AT2G04230, MIRO2, SEF,
HSFA9, AT1G12630, IAA14, AT1G16630, RHS19, AT5G07625, AT2G36835, AT5G04800, AT4G27652, AT5G51140, AT5G13590, ABCG31, AT5G43175, MIR169b, AT4G32250, AT3G02910, AT1G08315, PSAE-1, TKL, Tic20-II, AT1G20015, RCAR1, EXO84B, KAI2, PTAC13,
ACR11, AT5G46510, IDL4, GSTU7, AT5G26262, PVA12, AT3G09490, AT3G07115, SHV3, COL4, AT1G79870, AT1G53070, AT3G57120, AT5G66562, AT4G36510, NOV, AT3G25870, AT1G27590, GONST2, AT2G31810, AT3G12345, AT5G39535, AT1G73820, AT4G29970, AT2G24513,
AT4G38730, AT3G28900, AT1G62410, TIM44-1, AT2G03565, AT1G04930, AT2G29670, STM, NRPC1, APX6, CPK1, AT1G73750, AT3G15280, AT5G11010, AT5G17440, TRS120, AT5G14850, AT5G65685, NPX1, AT1G06630, AT1G01870, KCS11, ABCG26, AT2G02750, PRMT10,
UBC27, CLV1, AT5G51610, JAZ6, ASN1, AT4G11450, AT1G70340, AT1G30845, AT3G04830, AT5G63550, RID3, AT3G42970, AT5G13230, EMB3143, AT1G62421, MYB3R-5, AT4G16550, AT1G68080, AT2G24990, AT4G26980, AT5G14370, TSF, AT3G07200, WDR5a, PSK2,
AT4G18460, AT3G29330, AT4G34270, GSNAP, AT4G13110, WAKL5, AT5G19050, ZIP2, PIRL2, AT4G40040, LOX6, ATI1, AT2G38695, AT1G19490, AT2G22100, MDHAR, SAR1, PEX13, AT3G06610, AT5G65260, AT5G01175, AT3G02200, AT5G07890, AT2G21480, PTAC2,
AT3G25795, RVE8, DWA1, AT3G29300, AK3, HEC1, AT3G18535, PUB19, AT2G41990, AT5G03890, PNG1, AT3G02100, AT5G65445, AT5G28660, BB, AT5G18450, AT1G20110, AT3G51265, AT5G62930, PRR7, AT1G73180, CYP96A14P, AT5G42430, AT2G01010, AT1G21651,
AT5G33393, AT3G03990, PABN1, AT1G64235, ENO1, RABA4a, CYP81D5, RMI1, AT3G59630, AT1G32337, AT3G59300, NUA, DET2, AT3G12587, AT2G06002, AT2G30505, AT1G58050, AT1G11200, AT2G37580, AT3G24750, AT3G32040, AT4G30150, AT5G14980, AT5G50220, GGPS4,
FOLT1, BET10, ELF8, AT2G32170, AT5G52545, WRKY9, GT2, AT5G41580, AT3G12100, AT3G24518, TRFL8, NUDX27, CCT1, AGP20, CID13, CSLD3, AT1G27880, ABCB23, AT2G16510, ALF4, AT4G26990, COPT3, HL, PERK14, AT3G13780

Family: AP2EREBP
GEO sample: GSM1925126
